RAD17-RFC-9-1-1 checkpoint supercomplex
Homo sapiens, Harmonizome dataset CORUM Protein Complexes

Link: http://mips.helmholtz-muenchen.de/genre/proj/corum/complexdetails.html?id=274
Set type: protein complex
Association: protein-protein complex associations from curated complexes
Measurement: association by literature curation

Genes (8):
- RFC5 (replication factor C subunit 5)
- RAD17 (RAD17 checkpoint clamp loader component)
- RAD9A (RAD9 checkpoint clamp component A)
- RFC4 (replication factor C subunit 4)
- RFC3 (replication factor C subunit 3)
- HUS1 (HUS1 checkpoint clamp component)
- RFC2 (replication factor C subunit 2)
- RAD1 (RAD1 checkpoint DNA exonuclease)
